Monooxygenases, reduced pteridine as one donor (OXRPMOP)
Drosophila melanogaster, FlyBase gene groups

Identifier: FBgg0001050
Parent terms: subgroup of Monooxygenases (MOOX)

Members (3):
- Hn (Henna)
- Trhn (Tryptophan hydroxylase neuronal)
- ple (pale)
